Organism: Mus musculus
Source: Mouse Genome Informatics, Mammalian Phenotype annotations of single-gene genotypes

Genes whose perturbation gives this phenotype (2):
- Esrp1 (epithelial splicing regulatory protein 1): Esrp1<tm1.2Rpc>/Esrp1<tm1.2Rpc> PMID:26371508
- Tbx1 (T-box 1): Tbx1<tm1.1Dsr>/Tbx1<tm1.1Dsr> PMID:22371266

Phenotype: cleft soft palate
a cleft in the soft tissue constituting the back of the roof of the mouth; the soft palate is the posterior portion of the palate extending from the posterior edge of the hard palate to the back of the mouth
Identifier: MP:0013546
Parent terms: is a abnormal soft palate morphology; is a cleft secondary palate
